Transcription factor: FOXD4 (forkhead box D4)
Species: Homo sapiens
Database: ChEA3 tissue library, osteoblast
Content: genes co-expressed with the factor in samples of this tissue

Co-expressed genes (300):
TMEM35B, TMEM79, CPT1B, OTUD1, ZNF497, AC234582.2, UCN, MIR1915HG, SPRY1, TMEM147, RP11-329A14.1, SLC75A1, RSPO3, TMEM42, CHKB-CPT1B, ADGRA2, MST1P2, FASTK, MADCAM1, PCGF1, TPCN1, BBC3, TNFSF13B, EIF3CL, MAMDC2,
PHLDA3, PRELID3A, TGFBR3L, TRADD, DDX11L2, FBLN5, RNF44, RABAC1, RP11-977G19.10, ARMC12, OBSCN, GAA, PLD3, PPP1R3F, RPL24P8, ZBTB7B, AMN, GNPTG, MEIS3, TPRA1, PNMA8B, FBN2, AEBP1, CEBPB, ZFTRAF1,
HDAC11, HIF3A, MAN2B1, CHST2, HTATIP2, SMPD3, CXCL14, BRI3, PLIN1, CTC-260F20.3, CACFD1, SOX12, SCRT1, SPON2, KIFC2, HAGHL, RRAS, TMEM129, TNFRSF10C, SLC5A2, BLOC1S4, NUDT7, SAA1, CFAP410, ANO4,
AGRN, METTL25B, GOLGA8S, TYMP, TM2D1, OBSCN-AS1, TRIP6, MKNK2, NIPAL4, EVA1B, C1orf56, TBKBP1, SCNN1D, UNC50, TCEAL1, LRRC24, MTSS2, APOD, RASGRP2, EGLN2, TRIM56, RPL36A-HNRNPH2, COL4A5, SOCS1, SAA2,
ITPKC, COX19, CIMAP1B, FTH1P21, SETP3, RP13-608F4.5, THAP8, ZFP36L1, ISCU, EBF4, C1QTNF7, CTB-50E14.5, SLC22A17, ZBTB7A, MAGEL2, RP11-691N7.6, HOXC12, CHST7, FBXO2, PF4V1, PRR5, DNASE1, GPAA1P2, ARHGEF25, RARRES2,
POM121L1P, RGS2, SSPOP, PTK2B, RP11-578F21.10, RPL13P2, COL18A1, BCRP1, WRAP73, COL7A1, TEX264, CDC42EP5, GPR137, CD14, RGCC, RP11-326C3.4, AKNAD1, MYPOP, DPP7, CBX4, EDNRB, SIX5, TMUB2, SLC2A10, EIF4EBP3,
ADAMTS7P1, RASSF4, PLEKHH3, CFD, FCGBP, COL27A1, CLDN7, FTH1P11, ABTB1, KLHL38, IRS2, TRAF1, RNASEK-C17orf49, ARMH1, STRA6, LDB1, ZCCHC3, RECK, FOXF1, SRRM3, TWIST1, RP11-182J1.14, ZGLP1, FBLN2, JUND,
BMF, UNC93B4, CST3, EIF1B, SNHG33, CD81, PILRA, TM6SF2, ZBTB16, CES4A, DEXI, JDP2, HEXIM1, CTSA, OPRL1, FO538757.1, OS9, SLC7A6OS, FTH1P12, GRN, ZNF775, RP5-1187M17.10, DPT, P2RY11, ZFP36,
SLC26A6, TNS3, AVIL, FBLN1, NR2F6, FZD2, LRPAP1, BEX4, CAMK2N1, NBR2, TWIST2, POLD4, CTD-3214H19.4, PCED1A, A1BG, MAOA, CSF1, HLA-H, CEBPD, CYP19A1, MFGE8, GLDN, MST1, TMEM259, VSIG8,
ADRA1B, TDRD10, METTL23, SH3BP2, POM121L3P, ARSA, ADM, SPMIP4, IFRD1, CDIPT, DHRS7, TNFRSF11B, SALL1, TMEM140, RNF175, NKX6-2, C3, ORAI3, CLUHP1, CTD-2230M5.3, DEFB129, KRTAP13-6P, MED15P4, NDUFA5P8, RP11-715L17.1,
RPL7AP12, TIMM17BP1, TRIM51DP, METRN, NME3, ADAM33, OAF, KDM6B, TMEM80, FO538757.2, GRIA1, NSUN5P2, CYP24A1, ACVRL1, SYPL2, AC112229.1, CTD-2554C21.1, RP11-104C4.4, RP11-290H9.2, PEDS1-UBE2V1, ZNF688, JOSD2, NADK, RP11-44N12.4, OBSL1,
ALDH1A1, SERPING1, PLEKHA6, CD1D, DUSP22, RHBDD3, KRTAP10-9, DNAJB2, ZNF444, CROCCP1, TCIM, SRPX, GSTK1, DKK1, EPHB6, IGFBP7, RP11-1035H13.3, ZNF519P3, OTULINL, ADAMTSL5, PAX3, GGT5, ANTKMT, CTD-2369P2.10, WNT2
